ZNF784 (zinc finger protein 784)
Homo sapiens, ChEA3 tissue library, brain

Content: genes co-expressed with the factor in samples of this tissue

Co-expressed genes (300):
GEMIN8, SNRPCP16, RP3-354N19.3, EEF1DP7, MKRN5P, EPHX3, RP4-612C19.2, CTD-2318O12.1, RP11-22B23.2, CHMP6, RP11-178C3.1, ABCB6, MARS1, OR1F12P, WDR45, KLC4, WNT4, RP11-170N16.2, ZNF446, ZDHHC8BP, PLXNB2, AC004754.3, ELOCP32, SLC6A8, SLC25A29,
RP5-854E16.2, NCAPH2, TRIM28, MYL6, RP11-211A18.2, KLHL17, ZNF691, RP11-863K10.4, SLC38A10, THSD4, EIF3KP2, TMPRSS9, MOGS, SEMA5B, BBC3, NES, KAAG1, ABTB3, COG7, RP11-215G15.4, VCP, HMGA1P6, MRPL35P4, BLID, HNRNPUL1,
GOLGA8M, SMO, LMNB2, ICMT, TNFRSF14, FAM197Y8, CANT1, TSPAN4, RBM14, CYP2D7, FCF1P7, FSCN1, KHSRP, OR7E39P, EEF2, PHF2, FADS2, SETP7, GNB2, TACC3, NFRKB, AKT1, RP3-453I5.2, AC104058.1, ADAMTS10,
RAVER1, GTF3AP6, GANAB, RP11-613F22.6, PCGF2, C11orf52, PKN1, RP13-225O21.5, LLGL1, FRMD8P1, PRMT5, AGRN, TSR3, SLC35A2, DAG1, CNOT12, ILF3, RP5-966M1.7, PTOV1, SDHCP3, EIF4A1, FBXL19, POMGNT2, DCAF15, TEPSIN,
APBA2, C2CD4B, MAGED4, RP4-814D15.2, KDM5C, SERPINH1, MRPL43, STRN4, LMBR1L, CAPN1, MRPL55, RP11-3K16.1, TRAT1, PRKCSH, LRRC59, C3orf22, RHOT2, H1-10, CIAO2AP2, SELENON, TTYH3, HDGF, TMEM102, CCDC106, FASN,
PSMD3, FKBP10, CD276, ARHGDIA, SEC61A1, ZFTA, S100A13, MVD, USP19, PRRC2A, KIAA2013, MN1, SLC4A2, LEMD2, AUP1, PTBP1, MAZ, ARHGAP33, TUBB8B, SPPL2B, ZNF687, TMEM127, FAM193B, DPYSL4, CDH24,
RBM42, PTPRF, CSNK1G2, LASP1, DCHS1, IGFBP2, SAFB, P4HB, PPDPF, UBE2SP1, PFN1, BARHL2, GALNT2, TSSK5P, DBN1, DOT1L, NT5DC2, H2AX, SF3A2, PDIA4, SOX2, FUS, CPSF7, UBE2J2, HNRNPAB,
RHPN1, UBL4B, GGTA2P, MCM3AP, RP11-674I16.1, HNRNPL, RPS11, FLNA, ORMDL3, EIF4A2P3, MCL1, ESYT1, NOTCH3, SNRPA, NDOR1, RP11-438P9.2, PELP1, CHD4, EIF4A2P1, B4GALNT4, CHTF8, RP11-810P12.1, DAP, PSEN1, EFNA2,
CTD-2086L14.1, CLEC2A, BAG6, SBK1, KDELR1, OR4K3, RP11-1046B16.1, BSDC1, ITPKC, LAMC1, ABL1, MRC2, SEPTIN9, GJD3, RAB11FIP3, TCF3, DPP3, CALR, ADAMTS7, NACC1, PDLIM7, RARA, U2AF2, MARCKSL1, TMEM132A,
RP11-45M22.4, TMEM259, PRAMEF19, DDR1, EIF4BP6, SH3GL1, MAP1S, CTD-2510F5.6, MLEC, FMO6P, RPL5P4, ZFAND3, TRIP6, LAMA5, RPL23AP38, CARM1, TMEM109, RCC2, NHSL3, NSD2, RALY, NECTIN1, HIGD1AP18, ABHD14B, CYBC1,
SURF4, WDR5, RAC1, ATXN2L, SAMD4B, CTB-50L17.10, SYDE1, RHOC, GTF3C1, DNM2, GPC1, LAMP1, ZNF746, RP11-1212A22.7, POLR2A, CNTFR, LRRC45, SCRIB, MYDGF, SLC3A2, NUCB1, IRF2BP1, CACNG4, PHLDB2, LMF2,
KDM4B, TNRC18, SF1, SND1, SMARCD2, SCRT2, YBX1, VIM, COL18A1, NDST1, ASXL1, STK25, PDIA3, CHPF, TNFRSF10B, INTS1, GLI2, SREBF2, HCFC1, PLCG1, POLD1, CSNK1E, PABPC1, XPO6, YTHDF1
